CD8 T cell memory, bonemarrow pelvis
Homo sapiens, Human Reference Atlas ASCT+B tables

Located in: Bone marrow
Organ: bonemarrow pelvis

Gene markers (6):
PDZD8, CXCR6, CRIP1, PRF1, GZMB, ITGA1

Protein markers (5):
CCR7-, CD3+, CD4-, CD45RA-, CD8-
